Relations of Homo sapiens COQ4 in curated interaction databases, through Pathway Commons

COQ4 interacts with APOBEC3F (BioGRID) [PMID 33961781]; ARMC8 (BioGRID) [PMID 33961781]; CHCHD2 (BioGRID) [PMID 27499296]; COQ3 (BioGRID) [PMID 27499296]; COQ5 (BioGRID) [PMID 25152161, 27499296]; COQ6 (BioGRID) [PMID 27499296]; COQ7 (BioGRID) [PMID 27499296]; COQ9 (BioGRID) [PMID 27499296]; DST (BioGRID) [PMID 33961781]; ECH1 (BioGRID) [PMID 27499296]; FOCAD (BioGRID) [PMID 33961781]; GID4 (BioGRID) [PMID 33961781]; GID8 (BioGRID) [PMID 33961781]; GLS (BioGRID) [PMID 33961781]; HDAC6 (BioGRID) [PMID 33961781]; HNF4A (BIND) [PMID 14988562]; HSPD1 (BioGRID) [PMID 33961781]; MAEA (BioGRID) [PMID 33961781]; MAGEA2 (IntAct/BioGRID) [PMID 32296183]; MAGEA2B (IntAct/BioGRID) [PMID 32296183]; MKLN1 (BioGRID) [PMID 33961781]; MRPL1 (BioGRID) [PMID 27499296]; MRPL13 (BioGRID) [PMID 27499296]; MRPL23 (BioGRID) [PMID 27499296]; MRPS15 (BioGRID) [PMID 27499296].
COQ4 interacts with MRPS16 (BioGRID) [PMID 27499296]; MRPS35 (BioGRID) [PMID 27499296]; POLDIP2 (BioGRID) [PMID 27499296]; RANBP10 (BioGRID) [PMID 33961781]; RBMXL1 (BioGRID) [PMID 33961781]; RMND5A (BioGRID) [PMID 33961781]; TOP3B (BioGRID) [PMID 35748872]; TRMU (BioGRID) [PMID 33961781]; WDR26 (BioGRID) [PMID 33961781]; WDTC1 (BioGRID) [PMID 33961781]; YTHDF1 (BioGRID) [PMID 33961781]; ZMYND19 (BioGRID) [PMID 33961781].
COQ4 is affected by FAD(3-) (IntAct) [PMID 14681455]; iron cation (IntAct) [PMID 14681455].
COQ4 is in a complex with COQ3 (IntAct) [PMID 14681455]; COQ5 (IntAct) [PMID 14681455]; COQ6 (IntAct) [PMID 14681455]; COQ7 (IntAct) [PMID 14681455]; COQ9 (IntAct) [PMID 14681455].